Organism: Homo sapiens
Source: DisGeNET, all sources
Class: Neoplastic Process

Score below 0.1, mostly text-mined (157):
TP53, EGFR, ALB, CTNNB1, ERBB2, EZH2, IGF1, MDM2, STAT1, ZEB1, CD274, MEG3, ADH1B, ADH1C, ADH7, ATF3, BMI1, CAPS, CASP8, CDH1, CDKN2A, COX8A, CPOX, CRP, AKR1C2,
NQO1, DNMT1, EIF4E, ELAVL2, ERCC3, FGFR1, FOXM1, FOXO1, FN1, FTH1P3, XRCC6, GPR39, GSTA1, GSTT1, HLA-DQB1, HLA-G, IGF1R, EIF3E, MKI67, MMP13, MSI1, MT-CO2, MTHFR, NOTCH2, PAH,
PIK3CA, PIK3CB, PIK3CD, PIK3CG, PKM, PRKCI, PRKDC, PTGS2, PTK7, PVT1, SATB1, SHMT1, SHMT2, SOX3, SOX4, SOX15, SPP1, SRPK1, STC1, AURKA, TAP1, TERT, TFCP2, TSPAN4, TNFRSF1B,
TP73, TTR, TWIST1, VEGFA, VEGFC, VIM, XRCC4, XRCC5, SCLC1, TUSC3, ADAM12, SLC7A5, NCOA3, MMP23B, MMP23A, NUMB, HDAC3, F2RL3, GPRC5A, CD163, COX5A, HDAC6, TUBB3, IFITM3, KHDRBS1,
UBE2C, RASSF1, WIF1, ABRAXAS2, SLC39A6, PABPC1, PLCE1, SPA17, TUG1, FBXW7, ACSS2, CHPT1, ADAMTS9, PAK5, MIB1, PLEKHA2, GOLPH3, DHDDS, PTGES2, CLPTM1L, ARHGAP24, ITCH, MAP1LC3A, CCDC54, HAVCR2,
MMP21, SLCO6A1, RICTOR, TMPRSS11A, MACC1, GSTK1, MIR106B, MIR126, MIR146A, MIR18A, MIR31, MIR99A, MIR367, MIR381, DUXAP9, MIR490, MIR495, MIR503, SNHG6, MIR615, CDKN2B-AS1, HOTAIR, FMR1-AS1, MIR876, MIR889,
SNHG16, COMMD3-BMI1, CASC9, MIR6775, CDR1-AS, MTCO2P12, H3P10

Disease: Extrapulmonary Small Cell Carcinoma
UMLS: C4722419
